Organism: Escherichia coli K-12
Source: Gene Ontology annotations
Aspect: biological process
Evidence codes: NAS non-traceable author statement

Genes annotated directly (6):
- rpoC (RNA polymerase subunit beta'): involved in, NAS PMID:21806785; NAS PMID:31552196
- rpoN (RNA polymerase sigma factor RpoN): involved in, NAS PMID:21806785
- rpoB (RNA polymerase subunit beta): involved in, NAS PMID:21806785; NAS PMID:31552196
- rpoE (RNA polymerase sigma factor RpoE): involved in, NAS PMID:31552196
- rpoA (RNA polymerase subunit alpha): involved in, NAS PMID:21806785; NAS PMID:31552196
- rpoZ (RNA polymerase subunit omega): involved in, NAS PMID:21806785; NAS PMID:31552196

Complexes and other annotated entities (2):
- DNA-directed RNA polymerase holoenzyme complex, Sigma54 variant: involved in, NAS PMID:21806785
- DNA-directed RNA polymerase holoenzyme complex, SigmaE variant: involved in, NAS PMID:31552196

Further genes annotated to more specific terms (59):
yadC, dgcC, ychH, yadM, yadN, elfA, ycgV, ydeQ, dgcM, yfcV, ackA, ybgD, dgcQ, yfcP, dgcN, yadL, sfmF, ydeI, ygiL, yadK, yehD, fimI, fimH, ydeS, dgcP,
ycbV, fimF, ycbU, rcsB, fimA, bssS, ymdF, yraK, fimG, yfaL, ydeR, yodD, yehA, pgaC, sfmH, dgcF, cpxA, yeeJ, cdgI, elfG, sfmA, dosC, yjaA, pgaD, ygiW,
yhcN, dgcI, yfcQ, dgcT, yraH, yfcR, dgcZ, dgcJ, pgaB

GO term: submerged biofilm formation
A process in which planktonically growing microorganisms aggregate and grow on solid substrates under the flow of a liquid and produce extracellular polymers that facilitate attachment and matrix formation, resulting in a change in the organisms' growth rate and gene transcription.
Identifier: GO:0090605
Parent terms: is a biofilm formation
Child terms with annotated genes: cell adhesion involved in biofilm formation (49); single-species submerged biofilm formation (55)
